Organism: Mus musculus
Source: TransmiR v3, ChIP-seq

Level 1: binding at a predicted promoter (78):
- mmu-mir-3083b
- mmu-mir-17
- mmu-mir-1945
- mmu-mir-15a
- mmu-mir-707
- mmu-mir-1907
- mmu-mir-5620
- mmu-mir-12191
- mmu-mir-12185
- mmu-mir-5627
- mmu-mir-7012
- mmu-mir-106b
- mmu-mir-695
- mmu-mir-12192
- mmu-mir-688
- mmu-mir-107
- mmu-mir-1905
- mmu-mir-19b-1
- mmu-mir-8091
- mmu-mir-146b
- mmu-mir-7235
- mmu-mir-20a
- mmu-mir-12194
- mmu-mir-1970c
- mmu-mir-7227
- mmu-mir-101c
- mmu-mir-92a-1
- mmu-mir-3473c
- mmu-mir-25
- mmu-mir-7117
- mmu-mir-706
- mmu-mir-3960
- mmu-mir-18a
- mmu-mir-709
- mmu-mir-5615-1
- mmu-mir-5100
- mmu-mir-6236
- mmu-mir-615
- mmu-mir-12187
- mmu-mir-9768
- mmu-mir-219a-1
- mmu-mir-7658
- mmu-mir-718
- mmu-mir-12188
- mmu-mir-6995
- mmu-mir-5119
- mmu-mir-7671
- mmu-mir-1932
- mmu-mir-1934
- mmu-mir-1946b
- mmu-mir-497b
- mmu-mir-12202
- mmu-mir-12181
- mmu-mir-19a
- mmu-mir-7666
- mmu-mir-12206
- mmu-mir-138-2
- mmu-mir-6921
- mmu-mir-5104b
- mmu-mir-7093
- mmu-mir-7027
- mmu-mir-760
- mmu-mir-1231
- mmu-mir-7088
- mmu-mir-12180
- mmu-mir-16-1
- mmu-mir-701
- mmu-mir-7085
- mmu-mir-6926
- mmu-mir-12197
- mmu-mir-5129
- mmu-mir-5136
- mmu-mir-6922
- mmu-mir-3086
- mmu-mir-101a
- mmu-mir-9769
- mmu-mir-2861
- mmu-mir-93

Level 2: binding at a promoter supported by high-throughput data (314):
mmu-mir-450a-2 mmu-mir-7682 mmu-mir-6908 mmu-mir-6936 mmu-mir-7231 mmu-mir-5132 mmu-mir-3077 mmu-mir-6953 mmu-mir-3101 mmu-mir-6996 mmu-mir-7225 mmu-let-7c-2 mmu-mir-6345 mmu-mir-5621 mmu-mir-5122 mmu-mir-687 mmu-mir-3572 mmu-mir-491 mmu-mir-8101 mmu-mir-5123 mmu-mir-1966 mmu-mir-3082 mmu-mir-6905 mmu-mir-702 mmu-mir-30d
mmu-mir-5616 mmu-mir-6999 mmu-mir-6371 mmu-mir-574 mmu-mir-7092 mmu-mir-7219 mmu-mir-1902 mmu-mir-3092 mmu-mir-5114 mmu-mir-6993 mmu-mir-7087 mmu-mir-5130 mmu-mir-7238 mmu-mir-1930 mmu-mir-686 mmu-mir-7031 mmu-mir-16-2 mmu-mir-6935 mmu-mir-6919 mmu-let-7a-1 mmu-mir-7082 mmu-mir-126a mmu-mir-8093 mmu-mir-101b mmu-mir-3095
mmu-mir-331 mmu-mir-30c-1 mmu-mir-3618 mmu-mir-6896 mmu-mir-877 mmu-mir-7647 mmu-mir-185 mmu-mir-5710 mmu-mir-7018 mmu-mir-8092 mmu-mir-7665 mmu-mir-719 mmu-mir-7663 mmu-mir-1892 mmu-mir-693 mmu-mir-7019 mmu-mir-8108 mmu-mir-3112 mmu-mir-6909 mmu-mir-6900 mmu-mir-6962 mmu-mir-6997 mmu-mir-32 mmu-mir-5106 mmu-mir-692-1
mmu-mir-425 mmu-mir-7008 mmu-mir-7042 mmu-mir-7077 mmu-mir-6400 mmu-mir-3473d mmu-mir-6916 mmu-mir-7065 mmu-mir-5121 mmu-mir-7213 mmu-mir-320 mmu-mir-7063 mmu-mir-6931 mmu-mir-1306 mmu-mir-23b mmu-mir-7069 mmu-mir-8094 mmu-mir-7677 mmu-mir-3473e mmu-mir-7075 mmu-mir-503 mmu-mir-3109 mmu-mir-7009 mmu-mir-1938 mmu-mir-3084-2
mmu-mir-7046 mmu-mir-6928 mmu-mir-1192 mmu-mir-5125 mmu-mir-30c-2 mmu-mir-5619 mmu-mir-7648 mmu-mir-7017 mmu-mir-29b-2 mmu-mir-1982 mmu-mir-140 mmu-mir-7064 mmu-mir-193a mmu-mir-1668 mmu-mir-763 mmu-mir-677 mmu-mir-24-2 mmu-mir-692-3 mmu-mir-704 mmu-mir-3113 mmu-mir-5113 mmu-mir-8107 mmu-mir-324 mmu-mir-7670 mmu-mir-219c
mmu-mir-7651 mmu-mir-29c mmu-mir-7061 mmu-mir-3535 mmu-mir-148b mmu-mir-322 mmu-mir-1943 mmu-mir-7652 mmu-mir-5128 mmu-mir-6911 mmu-mir-6901 mmu-mir-1894 mmu-mir-7237 mmu-mir-7115 mmu-mir-6971 mmu-mir-7067 mmu-mir-1b mmu-mir-6946 mmu-let-7d mmu-mir-7015 mmu-mir-761 mmu-mir-542 mmu-mir-5116 mmu-mir-6956 mmu-mir-3094
mmu-mir-744 mmu-mir-6403 mmu-mir-6920 mmu-mir-6994 mmu-mir-8112 mmu-mir-350 mmu-mir-1291 mmu-mir-1843b mmu-mir-664 mmu-mir-7045 mmu-mir-8104 mmu-mir-7662 mmu-mir-8106 mmu-mir-214 mmu-mir-6925 mmu-mir-335 mmu-mir-6967-1 mmu-mir-7021 mmu-mir-692-2 mmu-let-7g mmu-mir-7655 mmu-mir-5618 mmu-mir-6399 mmu-mir-5622 mmu-mir-6992
mmu-mir-1947 mmu-mir-7038 mmu-mir-7090 mmu-mir-7034 mmu-mir-6516 mmu-mir-26b mmu-mir-7081 mmu-mir-7650 mmu-mir-8100 mmu-mir-151 mmu-mir-7003 mmu-mir-6407 mmu-mir-7083 mmu-mir-7033 mmu-mir-6907 mmu-mir-7024 mmu-mir-3068 mmu-mir-7669 mmu-mir-1951 mmu-mir-7654 mmu-mir-7068 mmu-mir-191 mmu-mir-6963 mmu-let-7f-2 mmu-let-7i
mmu-mir-7057 mmu-mir-7053 mmu-mir-6970 mmu-mir-27a mmu-mir-1949 mmu-mir-7036a mmu-mir-1981 mmu-mir-3066 mmu-mir-450a-1 mmu-mir-3091 mmu-mir-98 mmu-mir-7054 mmu-mir-30a mmu-mir-6959 mmu-mir-6898 mmu-mir-1839 mmu-mir-345 mmu-mir-700 mmu-mir-505 mmu-mir-7032 mmu-mir-1960 mmu-mir-207 mmu-mir-7016 mmu-mir-5101 mmu-mir-6952
mmu-mir-697 mmu-mir-7667 mmu-mir-7079 mmu-mir-103-2 mmu-mir-7078 mmu-mir-6979 mmu-mir-30e mmu-mir-186 mmu-mir-6899 mmu-mir-27b mmu-mir-3064 mmu-mir-6966 mmu-mir-33 mmu-mir-450b mmu-mir-6986 mmu-mir-7674 mmu-mir-6902 mmu-mir-6374 mmu-mir-7664 mmu-let-7b mmu-mir-6964 mmu-mir-3061 mmu-mir-3620 mmu-mir-7675 mmu-mir-5133
mmu-mir-7578 mmu-mir-3098 mmu-mir-678 mmu-mir-340 mmu-mir-6897 mmu-mir-7a-1 mmu-mir-23a mmu-mir-7661 mmu-mir-6933 mmu-mir-15b mmu-mir-7036b mmu-mir-6958 mmu-mir-6984 mmu-mir-351 mmu-mir-3473g mmu-mir-7029 mmu-mir-6948 mmu-mir-6910 mmu-mir-24-1 mmu-mir-7052 mmu-mir-148a mmu-let-7f-1 mmu-mir-6975 mmu-mir-339 mmu-mir-6951
mmu-mir-6967-2 mmu-mir-3058 mmu-mir-3084-1 mmu-mir-7051 mmu-mir-1929 mmu-mir-7071 mmu-mir-6947 mmu-mir-8097 mmu-mir-7074 mmu-mir-5709 mmu-mir-199a-2 mmu-mir-6934 mmu-mir-3060 mmu-mir-7039 mmu-mir-671 mmu-mir-1967 mmu-mir-7041 mmu-mir-1950 mmu-mir-8114 mmu-mir-6942 mmu-mir-6990 mmu-mir-6904 mmu-mir-6988 mmu-mir-6418 mmu-mir-7020
mmu-mir-7030 mmu-mir-5131 mmu-mir-7659 mmu-mir-3069 mmu-mir-1893 mmu-mir-7653 mmu-mir-6945 mmu-mir-6954 mmu-mir-7026 mmu-mir-423 mmu-mir-7116 mmu-mir-22 mmu-mir-301a mmu-mir-1954

Transcription factor: Rbfox2 (RNA binding protein, fox-1 homolog (C. elegans) 2)
